Organism: Rattus norvegicus
Source: Rat Genome Database disease ontology annotations
Evidence codes: IEP expression pattern; IMP mutant phenotype; ISO sequence orthology

Genes annotated directly (57):
- Alox5 (arachidonate 5-lipoxygenase): IMP PMID:19884440
- Alpl (alkaline phosphatase, biomineralization associated): ISO from ClinVar PMID:15135428
- Ascc1 (activating signal cointegrator 1 complex subunit 1): ISO from ClinVar PMID:25741868
- Bglap: ISO PMID:21784896
- Bmp2: ISO from CTD PMID:27394662
- Bmp7: ISO from CTD PMID:27394662
- Cilp (cartilage intermediate layer protein): ISO from ClinVar PMID:25741868
- Clcn7 (Cl-/H+ antiporter 7): ISO from ClinVar PMID:11741829
- Col1a1 (collagen type I alpha 1 chain): ISO from ClinVar PMID:12362985; ISO PMID:8432871
- Col1a2 (collagen type I alpha 2 chain): ISO from ClinVar PMID:17078022
- Col2a1 (collagen type II alpha 1 chain): ISO from ClinVar PMID:20179744
- Ctnnb1 (catenin beta 1): ISO from ClinVar PMID:25741868
- Ctsk (cathepsin K): ISO from ClinVar PMID:10074491
- Dennd2b (DENN domain containing 2B): ISO from ClinVar PMID:25741868
- Dkk1 (dickkopf WNT signaling pathway inhibitor 1): ISO from CTD PMID:22504420
- Esr1 (estrogen receptor 1): ISO PMID:15523071
- Fgf2 (fibroblast growth factor 2): ISO PMID:8033826
- Fgf23 (fibroblast growth factor 23): ISO from ClinVar PMID:25741868
- Foxg1 (forkhead box G1): ISO from ClinVar PMID:19564653
- Galns (galactosamine (N-acetyl)-6-sulfatase): ISO from ClinVar PMID:15235041
- Gdf2 (growth differentiation factor 2): ISO from CTD PMID:27394662
- Gpt (glutamic--pyruvic transaminase): IEP PMID:6140133
- Ikbkg (inhibitor of nuclear factor kappa B kinase regulatory subunit gamma): ISO from ClinVar PMID:25741868
- Iqsec2 (IQ motif and Sec7 domain ArfGEF 2): ISO from ClinVar PMID:28492532
- Irx5 (iroquois homeobox 5): ISO from CTD PMID:22581230
- Kif5b (kinesin family member 5B): ISO from ClinVar
- Kmt2b (lysine methyltransferase 2B): ISO from ClinVar
- Lrp5 (LDL receptor related protein 5): ISO from CTD PMID:22504420; ISO from ClinVar PMID:25741868
- Mc4r (melanocortin 4 receptor): ISO from ClinVar PMID:10199800
- Mepe (matrix extracellular phosphoglycoprotein): ISO from CTD PMID:22504420
- Mims1 (mitochondrial inner membrane scaffold 1): ISO from CTD PMID:22504420
- Mmp2 (matrix metallopeptidase 2): ISO from ClinVar PMID:25741868
- Nf1 (neurofibromin 1): ISO from ClinVar PMID:11292340
- Ntrk1 (neurotrophic receptor tyrosine kinase 1): ISO from ClinVar PMID:12949319
- Pecam1 (platelet and endothelial cell adhesion molecule 1): ISO PMID:21788831
- Pkd1 (polycystin 1, transient receptor potential channel interacting): ISO from ClinVar PMID:25741868
- Pls3 (plastin 3): ISO from ClinVar PMID:16199547
- Por (cytochrome p450 oxidoreductase): ISO from ClinVar PMID:25741868
- Ptger2 (prostaglandin E receptor 2): treatment, ISO PMID:12748385
- Ptgs2 (prostaglandin-endoperoxide synthase 2): IMP PMID:18795192
- Pth (parathyroid hormone): ISO from CTD PMID:16094769; ISO PMID:23043229
- Rabgap1 (RAB GTPase activating protein 1): ISO from ClinVar PMID:25741868
- Runx1 (RUNX family transcription factor 1): IEP PMID:21252473
- Runx2 (RUNX family transcription factor 2): IEP PMID:21252473 | treatment, IEP PMID:26345541
- Sall1 (spalt-like transcription factor 1): ISO from ClinVar PMID:28492532
- Serpinf1 (serpin family F member 1): ISO from ClinVar PMID:25741868
- Sh3bp2 (SH3-domain binding protein 2): ISO from ClinVar PMID:28492532
- Slc25a13 (solute carrier family 25 member 13): ISO from CTD PMID:22504420
- Smad6 (SMAD family member 6): IEP PMID:11920662
- Sox9 (SRY-box transcription factor 9): IEP PMID:21252473
- Sptbn1 (spectrin, beta, non-erythrocytic 1): ISO from CTD PMID:22504420
- Tapt1 (transmembrane anterior posterior transformation 1): ISO from ClinVar PMID:25741868
- Tcirg1 (T-cell immune regulator 1, ATPase H+ transporting V0 subunit A3): ISO from ClinVar PMID:25741868
- Tgfbr2 (transforming growth factor, beta receptor 2): ISO from CTD PMID:20358619
- Tnfrsf1b (TNF receptor superfamily member 1B): ISO from CTD PMID:15071724
- Tnxb (tenascin XB): ISO from ClinVar PMID:25741868
- Trpm4 (transient receptor potential cation channel, subfamily M, member 4): ISO from ClinVar PMID:21887725

Shown not to apply (1):
- Esr1 : no association, ISO PMID:15523071

Further genes annotated to more specific terms (59):
Csf2, Bmp4, Pgf, Timp3, Il1a, Cxcr4, Itgb3, Trip4, Msx2, Klhl40, Vdr, Il6, Kif22, Msx1, Lef1, Fxr1, Eng, Tnfrsf11a, Il18, Cysltr1, B3galt6, Lepr, Il2, Ar, Il10,
Tnfsf11, Tnfrsf11b, Tmem18, Acvr2a, Exoc6b, Inpp5e, Cxcl1, Ugp2, Cer1, Pdgfb, Cxcl12, Fgfr1, Ngf, Bmp6, Gdf5, Met, S100b, Lep, Agxt, Esr2, Igf1, Cited2, Tnfrsf13b, Bmpr2, Adipoq,
Fn1, Mir222, Gh1, Igfbp3, Acp5, Casp1, Bmp3, Postn, Ihh

Disease: Bone Fractures
Breaks in bones.
Identifier: DOID:9002589
Synonyms: Bone Fracture; Broken Bone; Broken Bones
Parent terms: is a Wounds and Injuries
Child terms with annotated genes: congenital myopathy 9A (1); spondyloepimetaphyseal dysplasia with joint laxity (3); Closed Fractures (2); Tibial Fractures (15); Skull Fractures (5); Spinal Fractures (9); Stress Fractures (2); Spinal Muscular Atrophy with Congenital Bone Fractures (2); Spontaneous Fractures (5); Osteoporotic Fractures (6); Multiple Fractures (1); Ununited Fractures (4); Rib Fractures (1); Femoral Fractures (30)
